Disease: D,L-2-hydroxyglutaric aciduria
Species: Homo sapiens
Database: GenCC gene-disease validity submissions
Identifier: MONDO:0014072

Genes (1):
- SLC25A1 (solute carrier family 25 member 1): limited (autosomal recessive, Ambry Genetics); strong (autosomal recessive, Labcorp Genetics (formerly Invitae)) PMID:23561848 PMID:26273529; supportive (autosomal recessive, Orphanet) PMID:23393310 PMID:23561848; strong (autosomal recessive, PanelApp Australia) PMID:23393310 PMID:23561848; 1 more
